Organism: Canis lupus familiaris
Source: Gene Ontology annotations
Aspect: molecular function
Evidence codes: IEA electronic annotation

Genes annotated directly (2):
- AHNAK (AHNAK nucleoprotein): enables, IEA
- TTN (titin): enables, IEA

Further genes annotated to more specific terms (2):
ELN EMILIN1

GO term: structural molecule activity conferring elasticity
The action of a molecule that contributes to the structural integrity of a complex or assembly within or outside a cell, providing elasticity and recoiling.
Identifier: GO:0097493
Parent terms: is a structural molecule activity
Child terms with annotated genes: extracellular matrix constituent conferring elasticity (2)
